catalytic activity, acting on a nucleic acid
Macaca mulatta, Gene Ontology annotations

Catalytic activity that acts to modify a nucleic acid.

Identifier: GO:0140640
Parent terms: is a catalytic activity
Child terms with annotated genes: helicase activity (133); nuclease activity (209); mRNA cytidine N-acetyltransferase activity (1); catalytic activity, acting on DNA (267); catalytic activity, acting on RNA (420); annealing activity (9); G-quadruplex unwinding activity (6)
Aspect: molecular function
Further genes annotated only to more specific terms: 638
Evidence codes: IEA electronic annotation

Genes annotated directly: enables, IEA (9):
- APEX2 (apurinic/apyrimidinic endodeoxyribonuclease 2)
- ERI2 (ERI1 exoribonuclease family member 2)
- METTL14 (methyltransferase 14, N6-adenosine-methyltransferase non-catalytic subunit)
- METTL4 (methyltransferase 4, N6-adenosine)
- NAT10 (N-acetyltransferase 10)
- PI4K2B (phosphatidylinositol 4-kinase type 2 beta)
- TOP3A (DNA topoisomerase III alpha)
- ZCCHC4 (zinc finger CCHC-type containing 4)
- ZGRF1 (zinc finger GRF-type containing 1)
